CAND1 (Homo sapiens): relations recorded in curated interaction databases (part 2 of 2)

CAND1 interacts with NUP88 (IntAct/BioGRID) [PMID 21145461]; NXF1 (IntAct/BioGRID) [PMID 21145461]; OPA1 (IntAct/BioGRID) [PMID 21145461]; OPTN (BioGRID) [PMID 33545068]; OR3A1 (BioGRID) [PMID 21145461]; OSBP (BioGRID) [PMID 22863883]; OSBPL11 (IntAct/BioGRID) [PMID 21145461]; OTUB1 (IntAct) [PMID 26752685]; P2RY6 (IntAct/BioGRID) [PMID 30833792]; PABPC1 (IntAct/BioGRID) [PMID 21145461]; PABPC4 (IntAct/BioGRID) [PMID 21145461]; PABPN1 (IntAct/BioGRID) [PMID 21145461]; PAIP1 (IntAct/BioGRID) [PMID 21145461]; PARP1 (IntAct/BioGRID) [PMID 21145461]; PAWR (BioGRID) [PMID 22863883]; PCBP1 (IntAct/BioGRID) [PMID 21145461, 35102251]; PCMT1 (IntAct/BioGRID) [PMID 21145461]; PCNP (IntAct/BioGRID) [PMID 21145461]; PDCD11 (IntAct/BioGRID) [PMID 21145461]; PDCD6 (IntAct/BioGRID) [PMID 21145461]; PDHA2 (IntAct/BioGRID) [PMID 21145461]; PDHB (IntAct/BioGRID) [PMID 21145461]; PDIA6 (IntAct/BioGRID) [PMID 21145461]; PDXK (IntAct/BioGRID) [PMID 21145461]; PEDS1 (BioGRID) [PMID 35831314].
CAND1 interacts with PEDS1-UBE2V1 (BioGRID) [PMID 35831314]; PES1 (IntAct/BioGRID) [PMID 21145461]; PEX16 (IntAct/BioGRID) [PMID 21145461]; PFN1 (IntAct/BioGRID) [PMID 21145461]; PHAX (IntAct/BioGRID) [PMID 21145461]; PHB1 (BioGRID) [PMID 27025967]; PHF6 (IntAct/BioGRID) [PMID 21145461]; PHGDH (IntAct/BioGRID) [PMID 21145461]; PHKA2 (BioGRID) [PMID 21145461]; PIH1D1 (BioGRID) [PMID 28515276]; PLEKHA4 (BioGRID) [PMID 31091453]; PLOD1 (IntAct/BioGRID) [PMID 21145461]; PLOD3 (IntAct/BioGRID) [PMID 21145461]; PMEPA1 (IntAct/BioGRID) [PMID 21145461]; PNO1 (IntAct/BioGRID) [PMID 21145461]; POLR1B (IntAct/BioGRID) [PMID 21145461]; POLR2A (IntAct/BioGRID) [PMID 21145461]; POLR2B (IntAct/BioGRID) [PMID 21145461]; POP1 (IntAct/BioGRID) [PMID 21145461]; PPAN (IntAct/BioGRID) [PMID 21145461]; PPM1G (BioGRID) [PMID 22863883]; PPP1R14B (IntAct/BioGRID) [PMID 21145461]; PPP1R15A (IntAct/BioGRID) [PMID 21145461]; PPP4C (IntAct/BioGRID) [PMID 21145461]; PPT1 (BioGRID) [PMID 26217791].
CAND1 interacts with PRDX1 (IntAct/BioGRID) [PMID 21145461]; PRDX2 (IntAct/BioGRID) [PMID 21145461]; PREP (BioGRID) [PMID 35831314]; PRKCZ (IntAct/BioGRID) [PMID 32707033]; PRKN (BioGRID) [PMID 35256949, 35509820]; PRKRA (IntAct/BioGRID) [PMID 21145461]; PRMT1 (IntAct/BioGRID) [PMID 21145461]; PRPF19 (IntAct/BioGRID) [PMID 21145461]; PRPF39 (IntAct/BioGRID) [PMID 21145461]; PRPF4 (IntAct/BioGRID) [PMID 21145461]; PRPS1L1 (IntAct/BioGRID) [PMID 21145461]; PRRC2A (IntAct/BioGRID) [PMID 21145461]; PSMA2 (BioGRID) [PMID 19193609]; PSMA5 (IntAct/BioGRID) [PMID 21145461]; PTBP1 (IntAct/BioGRID) [PMID 21145461]; PTCD3 (IntAct/BioGRID) [PMID 21145461]; PTEN (BioGRID) [PMID 32249768]; PTPRH (BioGRID) [PMID 28675297]; PUF60 (IntAct/BioGRID) [PMID 21145461]; PUM1 (IntAct/BioGRID) [PMID 21145461]; PURA (IntAct/BioGRID) [PMID 21145461]; PWP1 (IntAct/BioGRID) [PMID 21145461]; PYGB (IntAct/BioGRID) [PMID 21145461]; QDPR (IntAct/BioGRID) [PMID 21145461]; QPCT (IntAct/BioGRID) [PMID 21145461].
CAND1 interacts with RACK1 (IntAct/BioGRID) [PMID 21145461]; RALY (IntAct/BioGRID) [PMID 21145461]; RAMAC (IntAct/BioGRID) [PMID 21145461]; RARA (BioGRID) [PMID 21145461]; RBM14 (BioGRID) [PMID 21145461]; RBM28 (IntAct/BioGRID) [PMID 21145461]; RBM3 (IntAct/BioGRID) [PMID 21145461]; RBM39 (IntAct/BioGRID) [PMID 21145461, 28302793]; RBM4 (BioGRID) [PMID 21145461]; RBM42 (IntAct/BioGRID) [PMID 21145461]; RBM45 (IntAct/BioGRID) [PMID 21145461]; RBMX (IntAct/BioGRID) [PMID 21145461]; RBMXL2 (IntAct/BioGRID) [PMID 21145461]; RBX1 (BIND/IntAct/BioGRID) [PMID 12504025, 12504026, 12609982, 15537541, 18826954, 29499133 and 2 more]; RECQL4 (BioGRID) [PMID 29229926]; REPIN1 (BioGRID) [PMID 21145461]; RFC2 (IntAct/BioGRID) [PMID 21145461]; RFC5 (IntAct/BioGRID) [PMID 21145461]; RHOF (BioGRID) [PMID 31871319]; RILPL2 (IntAct/BioGRID) [PMID 21145461]; RIOK1 (BioGRID) [PMID 21081503]; RIPK4 (IntAct/BioGRID) [PMID 26972000]; RNF113A (BioGRID) [PMID 35819319]; RNF144A (BioGRID) [PMID 29212245]; RNF20 (BioGRID) [PMID 35831314].
CAND1 interacts with RNF40 (BioGRID) [PMID 35831314]; RNF7 (BioGRID) [PMID 33961781]; RNMT (IntAct/BioGRID) [PMID 21145461]; RNPS1 (IntAct/BioGRID) [PMID 21145461]; RPAP1 (BioGRID) [PMID 21145461]; RPH3A (BioGRID) [PMID 29367474]; RPL10 (IntAct/BioGRID) [PMID 21145461]; RPL10A (IntAct/BioGRID) [PMID 21145461]; RPL10L (IntAct/BioGRID) [PMID 21145461]; RPL10P16 (BioGRID) [PMID 21145461]; RPL11 (IntAct/BioGRID) [PMID 21145461]; RPL12 (IntAct/BioGRID) [PMID 21145461]; RPL13 (IntAct/BioGRID) [PMID 21145461]; RPL13A (IntAct/BioGRID) [PMID 21145461]; RPL13P12 (BioGRID) [PMID 21145461]; RPL14 (IntAct/BioGRID) [PMID 21145461]; RPL15 (IntAct/BioGRID) [PMID 21145461]; RPL17 (BioGRID) [PMID 21145461]; RPL18 (IntAct/BioGRID) [PMID 21145461]; RPL18A (IntAct/BioGRID) [PMID 21145461]; RPL19 (IntAct/BioGRID) [PMID 21145461]; RPL21 (BioGRID) [PMID 21145461]; RPL21P16 (BioGRID) [PMID 21145461]; RPL21P19 (BioGRID) [PMID 21145461]; RPL22 (IntAct/BioGRID) [PMID 21145461].
CAND1 interacts with RPL22L1 (IntAct/BioGRID) [PMID 21145461]; RPL23 (IntAct/BioGRID) [PMID 21145461]; RPL23A (IntAct/BioGRID) [PMID 21145461]; RPL24 (IntAct/BioGRID) [PMID 21145461]; RPL26 (IntAct/BioGRID) [PMID 21145461]; RPL26L1 (IntAct/BioGRID) [PMID 21145461]; RPL27 (IntAct/BioGRID) [PMID 21145461]; RPL27A (IntAct/BioGRID) [PMID 21145461, 30021884]; RPL28 (IntAct/BioGRID) [PMID 21145461]; RPL29P30 (BioGRID) [PMID 21145461]; RPL3 (IntAct/BioGRID) [PMID 21145461]; RPL30 (IntAct/BioGRID) [PMID 21145461]; RPL30P8 (BioGRID) [PMID 21145461]; RPL31 (IntAct/BioGRID) [PMID 21145461]; RPL32 (BioGRID) [PMID 21145461]; RPL34 (IntAct/BioGRID) [PMID 21145461]; RPL35 (IntAct/BioGRID) [PMID 21145461]; RPL35A (IntAct/BioGRID) [PMID 21145461]; RPL36 (IntAct/BioGRID) [PMID 21145461]; RPL36AP37 (BioGRID) [PMID 21145461]; RPL37A (IntAct/BioGRID) [PMID 21145461]; RPL38 (IntAct/BioGRID) [PMID 21145461]; RPL39P5 (IntAct) [PMID 21145461]; RPL4 (IntAct/BioGRID) [PMID 21145461]; RPL5 (IntAct/BioGRID) [PMID 21145461].
CAND1 interacts with RPL6 (IntAct/BioGRID) [PMID 21145461]; RPL7 (BioGRID) [PMID 21145461]; RPL7A (IntAct) [PMID 21145461]; RPL7AP27 (BioGRID) [PMID 21145461]; RPL7AP9 (BioGRID) [PMID 21145461]; RPL7L1 (IntAct/BioGRID) [PMID 21145461]; RPL7P32 (BioGRID) [PMID 21145461]; RPL8 (IntAct/BioGRID) [PMID 21145461]; RPL9 (IntAct/BioGRID) [PMID 21145461]; RPL9P7 (IntAct/BioGRID) [PMID 21145461]; RPL9P8 (IntAct/BioGRID) [PMID 21145461]; RPLP0 (IntAct/BioGRID) [PMID 21145461]; RPLP1 (IntAct/BioGRID) [PMID 21145461]; RPLP2 (IntAct/BioGRID) [PMID 21145461]; RPP30 (IntAct/BioGRID) [PMID 21145461]; RPS10 (IntAct/BioGRID) [PMID 21145461]; RPS11 (IntAct/BioGRID) [PMID 21145461]; RPS13 (IntAct/BioGRID) [PMID 21145461]; RPS14 (IntAct/BioGRID) [PMID 21145461]; RPS15 (IntAct/BioGRID) [PMID 21145461]; RPS15A (IntAct/BioGRID) [PMID 21145461]; RPS15AP25 (BioGRID) [PMID 21145461]; RPS16 (IntAct/BioGRID) [PMID 21145461]; RPS17 (IntAct/BioGRID) [PMID 21145461]; RPS18 (BioGRID) [PMID 21145461].
CAND1 interacts with RPS19 (IntAct/BioGRID) [PMID 21145461]; RPS2 (IntAct/BioGRID) [PMID 21145461]; RPS20 (IntAct/BioGRID) [PMID 21145461]; RPS21 (IntAct/BioGRID) [PMID 21145461]; RPS23 (IntAct/BioGRID) [PMID 21145461]; RPS24 (IntAct/BioGRID) [PMID 21145461]; RPS25 (IntAct/BioGRID) [PMID 21145461]; RPS26P11 (IntAct/BioGRID) [PMID 21145461]; RPS26P54 (BioGRID) [PMID 21145461]; RPS27 (IntAct/BioGRID) [PMID 21145461]; RPS28 (IntAct/BioGRID) [PMID 21145461]; RPS3 (IntAct/BioGRID) [PMID 21145461]; RPS3A (IntAct/BioGRID) [PMID 21145461]; RPS4X (IntAct/BioGRID) [PMID 21145461]; RPS5 (IntAct/BioGRID) [PMID 21145461]; RPS6 (IntAct/BioGRID) [PMID 21145461]; RPS7 (IntAct/BioGRID) [PMID 21145461]; RPS7P4 (BioGRID) [PMID 21145461]; RPS8 (IntAct/BioGRID) [PMID 21145461]; RPS9 (IntAct/BioGRID) [PMID 21145461]; RPSA (BioGRID) [PMID 21145461]; RPSAP15 (BioGRID) [PMID 21145461]; RPSAP55 (BioGRID) [PMID 21145461]; RRP12 (IntAct/BioGRID) [PMID 21145461]; RSL1D1 (IntAct/BioGRID) [PMID 21145461].
CAND1 interacts with RSL24D1 (IntAct/BioGRID) [PMID 21145461]; RTCA (IntAct/BioGRID) [PMID 21145461]; RTCB (IntAct/BioGRID) [PMID 21145461]; RTRAF (IntAct/BioGRID) [PMID 21145461]; RUFY1 (BioGRID) [PMID 36282215]; RUVBL1 (IntAct/BioGRID) [PMID 21145461]; RYBP (IntAct) [PMID 34316702]; SAFB2 (IntAct/BioGRID) [PMID 21145461]; SART3 (IntAct/BioGRID) [PMID 21145461]; SCARA5 (IntAct/BioGRID) [PMID 21145461]; SCARB1 (IntAct/BioGRID) [PMID 21145461]; SDC3 (BioGRID) [PMID 28675297]; SDHA (IntAct/BioGRID) [PMID 21145461]; SDHB (IntAct/BioGRID) [PMID 21145461]; SEC16A (IntAct/BioGRID) [PMID 21145461]; SEC23A (BioGRID) [PMID 22863883]; SEC23B (IntAct/BioGRID) [PMID 21145461]; SEC24C (IntAct/BioGRID) [PMID 21145461]; SERBP1 (IntAct/BioGRID) [PMID 21145461]; SF3A1 (IntAct/BioGRID) [PMID 21145461]; SF3A3 (IntAct/BioGRID) [PMID 21145461]; SF3B1 (IntAct/BioGRID) [PMID 21145461]; SF3B2 (IntAct/BioGRID) [PMID 21145461]; SF3B3 (IntAct/BioGRID) [PMID 21145461]; SF3B4 (IntAct/BioGRID) [PMID 21145461].
CAND1 interacts with SF3B6 (IntAct/BioGRID) [PMID 21145461]; SFSWAP (IntAct/BioGRID) [PMID 21145461]; SHMT2 (BioGRID) [PMID 22863883]; SKP1 (IntAct/DIP/BioGRID) [PMID 12504026, 18667692, 21145461, 29499133]; SLAMF1 (BioGRID) [PMID 21145461]; SLC15A3 (IntAct/BioGRID) [PMID 30833792]; SLC16A11 (IntAct) [PMID 28666119]; SLC1A5 (IntAct/BioGRID) [PMID 21145461]; SLC25A1 (BioGRID) [PMID 27684187]; SLC25A3 (IntAct/BioGRID) [PMID 21145461]; SLC25A43 (IntAct/BioGRID) [PMID 21145461]; SLC25A5 (IntAct/BioGRID) [PMID 21145461]; SLC25A6 (IntAct/BioGRID) [PMID 21145461]; SLC2A1 (BioGRID) [PMID 33961781]; SLFN12L (IntAct/BioGRID) [PMID 21145461]; SLX4 (IntAct) [PMID 19596235]; SMARCA4 (IntAct/BioGRID) [PMID 21145461]; SMARCB1 (IntAct/BioGRID) [PMID 21145461]; SMARCC1 (IntAct/BioGRID) [PMID 21145461]; SMARCE1 (IntAct/BioGRID) [PMID 21145461]; SMU1 (BioGRID) [PMID 37689310]; SNAI1 (BioGRID) [PMID 29331416]; SND1 (IntAct/BioGRID) [PMID 21145461]; SNORA7A (BioGRID) [PMID 21145461]; SNRNP200 (IntAct/BioGRID) [PMID 21145461].
CAND1 interacts with SNRNP70 (IntAct/BioGRID) [PMID 21145461]; SNRPA (IntAct/BioGRID) [PMID 21145461]; SNRPB (IntAct/BioGRID) [PMID 21145461]; SNRPC (IntAct/BioGRID) [PMID 21145461]; SNRPD1 (BioGRID) [PMID 21145461]; SNRPD2 (IntAct/BioGRID) [PMID 21145461]; SNRPD3 (IntAct/BioGRID) [PMID 21145461]; SNRPE (IntAct/BioGRID) [PMID 21145461]; SNRPF (IntAct/BioGRID) [PMID 21145461]; SNRPG (IntAct/BioGRID) [PMID 21145461]; SNU13 (IntAct/BioGRID) [PMID 21145461]; SNW1 (IntAct/BioGRID) [PMID 20467437]; SOCS1 (BioGRID) [PMID 29991678]; SOX2 (BioGRID) [PMID 30442713]; SPATA21 (IntAct/BioGRID) [PMID 21145461]; SPDL1 (BioGRID) [PMID 30258100]; SPRTN (BioGRID) [PMID 22902628, 33567341]; SRP14 (IntAct/BioGRID) [PMID 21145461]; SRP68 (IntAct/BioGRID) [PMID 21145461]; SRP72 (IntAct/BioGRID) [PMID 21145461]; SRPK1 (IntAct/BioGRID) [PMID 21145461]; SRPK2 (IntAct/BioGRID) [PMID 23602568]; SRPK3 (IntAct/BioGRID) [PMID 21145461]; SRRM1 (IntAct/BioGRID) [PMID 21145461]; SRRM2 (IntAct/BioGRID) [PMID 21145461].
CAND1 interacts with SRSF1 (IntAct/BioGRID) [PMID 21145461]; SRSF10 (IntAct/BioGRID) [PMID 21145461]; SRSF11 (IntAct/BioGRID) [PMID 21145461]; SRSF2 (IntAct/BioGRID) [PMID 21145461]; SRSF3 (IntAct/BioGRID) [PMID 21145461]; SRSF4 (IntAct/BioGRID) [PMID 21145461]; SRSF5 (IntAct/BioGRID) [PMID 21145461]; SRSF6 (IntAct/BioGRID) [PMID 21145461]; SRSF7 (IntAct/BioGRID) [PMID 21145461]; SRSF9 (IntAct/BioGRID) [PMID 21145461]; SSB (IntAct/BioGRID) [PMID 21145461]; SSBP1 (IntAct/BioGRID) [PMID 21145461]; SSR1 (IntAct/BioGRID) [PMID 21145461]; SSR4 (IntAct/BioGRID) [PMID 21145461]; SSRP1 (IntAct/BioGRID) [PMID 21145461]; STAT1 (BioGRID) [PMID 22863883]; STAU1 (IntAct/BioGRID) [PMID 21145461, 30948266]; STIP1 (BioGRID) [PMID 33239621]; STK4 (IntAct) [PMID 23386615]; STRAP (IntAct) [PMID 21145461]; STRBP (IntAct/BioGRID) [PMID 21145461]; STUB1 (BioGRID) [PMID 35831314]; STXBP1 (IntAct) [PMID 31413325]; SUPT16H (IntAct/BioGRID) [PMID 21145461]; SUZ12 (BioGRID) [PMID 27634302].
CAND1 interacts with SYNCRIP (IntAct/BioGRID) [PMID 21145461]; TAF15 (IntAct/BioGRID) [PMID 21145461]; TARDBP (IntAct/BioGRID) [PMID 21145461]; TCEA2 (BioGRID) [PMID 17643375]; TCOF1 (IntAct/BioGRID) [PMID 21145461]; TECR (IntAct/BioGRID) [PMID 21145461]; TENM4 (IntAct/BioGRID) [PMID 21145461]; TEX101 (IntAct/BioGRID) [PMID 30097533]; TFAM (IntAct/BioGRID) [PMID 21145461]; TFB1M (IntAct/BioGRID) [PMID 21145461]; TFDP1 (IntAct/BioGRID) [PMID 27705803]; TFG (IntAct/BioGRID) [PMID 21145461]; THRAP3 (IntAct/BioGRID) [PMID 21145461]; TIA1 (IntAct/BioGRID) [PMID 21145461]; TIAL1 (IntAct/BioGRID) [PMID 21145461]; TIMM13 (IntAct/BioGRID) [PMID 21145461]; TIPARP (BioGRID) [PMID 35439318]; TMA16 (IntAct/BioGRID) [PMID 21145461]; TMC1 (IntAct/BioGRID) [PMID 21145461]; TMCO1 (BioGRID) [PMID 26344197]; TMEM108 (BioGRID) [PMID 33961781]; TMPO (BioGRID) [PMID 28902428]; TNFAIP8L1 (BioGRID) [PMID 35152003]; TNFSF13B (IntAct/BioGRID) [PMID 30833792]; TNRC6B (IntAct/BioGRID) [PMID 21145461].
CAND1 interacts with TNRC6C (IntAct/BioGRID) [PMID 21145461]; TOE1 (IntAct/BioGRID) [PMID 21145461]; TOP1 (IntAct/BioGRID) [PMID 21145461]; TRA2B (IntAct/BioGRID) [PMID 21145461]; TRAF2 (BioGRID) [PMID 35831314]; TRIM14 (BioGRID) [PMID 29053956]; TRIM25 (BioGRID) [PMID 29117863]; TRIM26 (IntAct/BioGRID) [PMID 21145461]; TRIM28 (IntAct/BioGRID) [PMID 21145461]; TRIM33 (BioGRID) [PMID 36261009]; TRIM67 (BioGRID) [PMID 36215168]; TRMT10C (BioGRID) [PMID 21145461]; TRMT112 (BioGRID) [PMID 22863883]; TRMT1L (IntAct/BioGRID) [PMID 21145461]; TRMT6 (IntAct/BioGRID) [PMID 21145461]; TRMT61A (IntAct/BioGRID) [PMID 21145461]; TRNAU1AP (IntAct/BioGRID) [PMID 21145461]; TRUB1 (IntAct/BioGRID) [PMID 21145461]; TSR1 (IntAct/BioGRID) [PMID 21145461]; TTC34 (IntAct/BioGRID) [PMID 21145461]; TTC5 (BioGRID) [PMID 21145461]; TUBA1C (IntAct/BioGRID) [PMID 21145461]; TUBA4A (IntAct/BioGRID) [PMID 21145461]; TUBB (IntAct/BioGRID) [PMID 21145461]; TUBB1 (IntAct/BioGRID) [PMID 21145461].
CAND1 interacts with TUBB4B (IntAct/BioGRID) [PMID 21145461]; TUT4 (IntAct/BioGRID) [PMID 21145461]; TXN (BioGRID) [PMID 35831314]; U2AF1 (IntAct/BioGRID) [PMID 21145461]; U2AF2 (IntAct/BioGRID) [PMID 21145461]; U2SURP (IntAct/BioGRID) [PMID 21145461]; UBAC2 (IntAct/BioGRID) [PMID 22119785]; UBC (BioGRID) [PMID 21145461, 27182664]; UBE2D1 (BioGRID) [PMID 11278995]; UBE2E1 (BioGRID) [PMID 35831314]; UBE2M (BioGRID) [PMID 18826954, 28581483, 29499133]; UBE2N (BioGRID) [PMID 35831314]; UBE2V1 (BioGRID) [PMID 35831314]; UFL1 (BioGRID) [PMID 32807901]; UGGT1 (IntAct/BioGRID) [PMID 21145461]; UNC93B1 (IntAct/BioGRID) [PMID 30833792]; UNK (BioGRID) [PMID 25737280]; UPF1 (IntAct/BioGRID) [PMID 21145461]; UPF3B (IntAct/BioGRID) [PMID 21145461]; USP11 (IntAct/BioGRID) [PMID 21145461]; USP15 (IntAct/BioGRID) [PMID 21145461]; USP32 (IntAct/BioGRID) [PMID 21145461]; USP39 (IntAct/BioGRID) [PMID 21145461]; USP9X (IntAct/BioGRID) [PMID 21145461]; VAPB (BioGRID) [PMID 26344197].
CAND1 interacts with VIRMA (BioGRID) [PMID 29507755]; WDR5 (IntAct/BioGRID) [PMID 21145461]; WWOX (BioGRID) [PMID 30619736]; XRCC1 (IntAct/BioGRID) [PMID 21145461]; XRCC6 (IntAct/BioGRID) [PMID 21145461]; XRN2 (IntAct/BioGRID) [PMID 21145461]; YAF2 (IntAct/BioGRID) [PMID 21145461]; YAP1 (BioGRID) [PMID 27684187]; YARS2 (IntAct/BioGRID) [PMID 21145461]; YBX1 (IntAct/BioGRID) [PMID 21145461]; YBX3 (IntAct/BioGRID) [PMID 21145461]; YTHDC2 (IntAct/BioGRID) [PMID 21145461]; YTHDF2 (IntAct/BioGRID) [PMID 21145461]; YWHAE (BioGRID) [PMID 23472066]; YWHAZ (IntAct) [PMID 15161933]; YY1 (BioGRID) [PMID 33080340]; ZC3H10 (IntAct/BioGRID) [PMID 21145461]; ZC3H7A (BioGRID) [PMID 30995489]; ZC3HAV1 (IntAct/BioGRID) [PMID 21145461]; ZCCHC3 (IntAct/BioGRID) [PMID 21145461]; ZFR (IntAct/BioGRID) [PMID 21145461]; ZFYVE21 (BioGRID) [PMID 20890123]; ZNF140 (IntAct/BioGRID) [PMID 21145461]; ZNF302 (IntAct/BioGRID) [PMID 21145461]; ZNF326 (IntAct/BioGRID) [PMID 21145461].
CAND1 interacts with ZNF330 (BioGRID) [PMID 34079125]; ZNF346 (IntAct/BioGRID) [PMID 21145461]; ZNF407 (IntAct/BioGRID) [PMID 21145461]; ZNF443 (BioGRID) [PMID 21145461]; ZNF598 (BioGRID) [PMID 28685749]; ZNF638 (IntAct/BioGRID) [PMID 21145461]; ZNF746 (BioGRID) [PMID 25315684]; ZNF76 (IntAct/BioGRID) [PMID 21145461]; ZRANB1 (BioGRID) [PMID 35944360]; ZUP1 (BioGRID) [PMID 29563501]; ZYX (BioGRID) [PMID 22863883].
CAND1 is in a complex with CUL1 (CORUM) [PMID 15537541]; CUL2 (CORUM) [PMID 12609982]; CUL3 (CORUM) [PMID 12609982]; CUL4A (CORUM) [PMID 12609982]; CUL4B (CORUM) [PMID 12609982]; RBX1 (CORUM) [PMID 12609982, 15537541].